Organism: Homo sapiens
Source: Harmonizome dataset ChEA Transcription Factor Binding Site Profiles
Set type: transcription factor binding site profile
Association: gene-transcription factor binding site profile associations from low-throughput or high-throughput transcription factor functional studies
Measurement: association by data aggregation

Genes (424):
ABCA8, OPALIN, XPNPEP1, DEFB114, TAS2R41, RWDD3, PCDHA1, ART5, PICK1, OR2A5, PES1, POPDC3, DOC2A, CENPI, OXR1, SCG2, CASKIN2, OR7E24, TLR8, OR5K3, OR52J3, STARD6, GCHFR, CD300E, SERPINB13,
WNT5B, PCDHB15, LTBP1, SEM1, JUNB, SPTBN4, MID1, C1QL1, IFNA5, DTNA, ADM, MMP10, PIP5K1B, APLP2, MAPK8, PCSK1, SMAD5, AGBL1, WNT3A, CCDC73, CRISP3, PARK7, ADAM32, COLGALT1, TMEM45A,
CPEB3, MOG, FOXF1, OR4E2, ZCCHC9, OR5AN1, CPA1, HLX, FGF12, SLC8A1, PAX9, KDM5B, PMVK, VSIG4, USP54, KERA, RASA1, GPRASP3, THRSP, FNTB, TECTA, ZNF207, TMEM35A, MYL2, TACSTD2,
SERPINA3, NAT8, BOK, OR2D2, OR1Q1, ZBTB49, PLAGL1, HYAL3, OR2L13, RAE1, GBP5, PSPC1, FGL2, TUSC3, TAS2R38, NF1, ZNF76, OR2H2, OR51E1, TSC1, TMEM41B, HPS6, F13A1, BMPR1B, HSPA12A,
BTG4, TRAK2, GET1, USP9Y, MATN2, ZNF646, SHMT1, NUDT1, ATRX, MAG, ARAP1, CLEC4A, EP400, CD99L2, WNT6, SERPINB3, TAF7L, DPP10, CDHR1, PDC, MIOX, CHMP1A, PCYT1B, FGB, PPFIBP1,
B3GALT5, MIA2, SNED1, DUSP13B, ASGR2, CYP2E1, ITGAE, FBN1, GAD1, OR10G2, PLCXD3, TBXA2R, HMMR, BPIFA2, RPN1, ABCB1, TMEM40, SLC26A3, LRIT1, OR2M3, LRRC8D, UROC1, ERAL1, SLC7A10, KLRC2,
AOC2, PRPF8, OR2T4, ARHGAP18, BTC, TBCC, TTC5, FKRP, TLK2, NRIP3, MOB3C, PRELID3A, ZNF454, ZNF239, OR9K2, TM7SF2, NOL6, ASB14, CSPG5, ADGRE1, NETO1, AMBN, OR4L1, CLCA2, SLC16A12,
TEP1, BPIFA1, UMOD, LIPH, ADAM24P, MAGIX, LMAN1L, CCSER2, SOX11, DSG3, MMP1, INTS6, GATA6, TTR, KIF2A, MOB3B, CDC73, IL36RN, RASGRP3, MRPL27, ABCB11, VAV1, NEUROD2, GUCA1B, TBC1D10B,
ATG10, KCNAB2, ACOXL, VPS33B, CTPS2, AHI1, BICD2, VRK1, CDH11, ASB8, DDX3Y, TTLL1, CNTF, GCGR, UBE2D2, OR4N5, CAPN3, CBLIF, ELOVL4, CPA5, NEDD8, PLG, MXD1, MS4A7, SAMSN1,
UCHL3, OPN5, HELZ, DYNLRB2, MAD2L1BP, GALNT6, RLN2, SLF1, RELA, SLC16A10, DNAJC2, PHACTR4, P2RY4, MAGI2, OR52E2, EPB41L3, FSHB, PLCB1, OSTN, OPRM1, OR4K5, OR4M1, FRAT1, XDH, SCAMP5,
ST8SIA3, ATP2C1, IBSP, DNAJC28, CHIC1, PKIB, PLEKHG3, GZMB, IL17F, OR13D1, ADGRG7, CLEC9A, CPEB4, GC, ITGB3BP, CHCHD1, EPC1, MYO7A, MUSTN1, IPO4, SPZ1, MIB1, PRSS3, GMFG, KLRK1,
PUDP, WWOX, ELAC2, NACA, CCNB1, CDON, POLD3, MYO1G, TAX1BP1, C2, MEOX2, ELOVL2, CACNA1B, PALS1, BAAT, CLEC4D, TYRP1, MAGOH, DHX16, MED24, HRH4, ALPK3, SPIN2A, SLITRK6, ACSM3,
IFI44L, TMEM184C, MORC1, CERS1, PHF10, LUM, FABP7, GNPDA2, WAPL, GSTZ1, RBSN, DEK, KLK4, MAN2B1, GPA33, SLC7A9, GPM6A, ZNF655, NXF2, MB, MYBPC3, HACE1, CYP2C8, HSPB3, FFAR1,
ASCL1, ENPP3, AGTPBP1, OSBPL9, CELF4, ELOVL3, KIF22, ANAPC7, BTG3, NAAA, OR2Z1, TRHR, OR10AG1, PIP5K1A, PGR, TRIM16, OR6P1, OR2K2, MTPN, NSF, CLU, OR2B6, NRBP1, SERTAD4, SACS,
SPOCK2, MGST1, CTLA4, HIVEP1, NUDT7, PCLO, SYTL5, RNF19A, FBL, LIPK, EPN3, KLRC3, CHUK, HSD3B1, UGT2B28, CRBN, KCNA7, MRPL16, EEF1A2, TAGLN2, BAG2, ZDHHC12, TAF9, ENAM, GJB6,
STX4, LANCL3, PSMD4, PIGU, FOXM1, BEX2, PTPRR, PCDH8, LYVE1, AHRR, ADM2, OR6K6, NOTCH1, RTN4IP1, AADAC, OR5H6, STAM, ARPC1B, OR2AG1, MFAP4, OR9A2, KBTBD4, RNF17, TULP4, TMX3,
SNCB, PELI1, PMFBP1, PLK4, NHP2, GYS2, LMO2, TRIP4, GSPT1, JAM3, TCEA1, EPHX2, PCYOX1, OR7G2, MPL, ISYNA1, NLRP5, OR13C3, TNFRSF21, AGR3, NR1D1, CSN3, SERPINI2, CYP2C18

Gene set: HTT-18923047-STHdh-human
Study: PMID:18923047
